# spermatogenic failure 14

Organism: Rattus norvegicus
Source: Rat Genome Database disease ontology annotations
Evidence codes: ISO sequence orthology

A spermatogenic failure that is characterized by male infertility due to azoospermia with sperm maturation arrest in the spermatid stage that has material basis in mutation in the ZMYND15 gene on chromosome 17p13.

Genes annotated directly (1):
- Zmynd15 (zinc finger, MYND-type containing 15): ISO from OMIM; ISO from ClinVar PMID:25741868

Identifier: DOID:0070179
Synonyms: SPGF14
Parent terms: is a autosomal recessive disease; is a spermatogenic failure; is a azoospermia
